Organism: Homo sapiens
Source: ChEA3 tissue library, lymphatic
Content: genes co-expressed with the factor in samples of this tissue

Co-expressed genes (300):
CHST5, RP11-153I24.5, NACA4P, MTATP6P14, FSCN3, RP11-208P4.1, RP1-182O16.1, NPM1P8, PTMAP2, CTC-661I16.2, ZNF90, RP11-344H11.5, ATG10, RP11-1099M24.7, HMGB1P12, HSP90AB6P, RPS15AP25, RP3-339A18.3, AP000568.2, C2orf80, RP11-691N7.6, RPLP1P11, CTC-260F20.3, RP11-542E6.3, RP3-476K8.4,
PCMTD1P2, SEPTIN7P7, DEGS2, RP1-102G20.2, RP5-837J1.1, AC092638.2, UBBP3, RP11-820K3.2, H3-5, HNRNPA1P46, HNRNPKP3, RIOK3P1, HMGB1P39, RPL10P1, PIN4P1, AP000619.6, RNASEK-C17orf49, RPL21P135, RP3-510O8.3, HMGB3P11, RP11-543E8.2, CRIPT, RP11-265D20.1, RPS23P7, RPL34P3,
CKS1BP5, GOLGA6L1, CTD-2550O8.5, RP11-123M21.2, RP11-512F24.1, PCDHGA10, FAM133DP, HSPD1P8, TCEA1P3, MTND2P12, RP5-836E8.1, RPL17-C18orf32, AGPS-DT, PABPC3, CARM1LP, ZFAND6P1, AL928654.7, RP4-570O12.2, PPP1R2P5, RP4-775C13.1, RPL21P75, ORC6, RP11-666O2.5, RP11-753E22.2, CHCHD3P1,
GPM6A, CTD-2014N11.1, RP11-112N19.1, RP11-864N7.2, YWHAQP7, AGBL5, KGD4, RP3-417G15.1, MTND4P30, RPS4XP20, RPSAP25, BRD7P5, DDTL, TMCO5B, RP11-42O15.2, RP11-359H3.1, THAP12P2, ACTG1P9, AC108039.1, RP11-7F17.1, KRTAP7-1, HSPD1P1, GFRAL, RP11-809N15.3, BSND,
TRIM60, UBE2HP1, RP11-451M19.2, RP11-87C12.2, DSE, RP11-270M14.1, CDV3P1, RP11-2J18.1, ACTBL2, ATAD3C, LRRC69, LIN28A, RAD9A, AIMP1P1, NUCKS1P1, RPL39L, AC005363.9, SPINK9, H2AC25, C1DP2, RBM22P2, CACNG2, RPS19, CTC-559E9.2, RPL5P8,
RPL7P54, CNNM2, ATP5PFP1, AC019109.1, GDPGP1, RPSAP28, RP11-147K6.2, RP11-49K24.6, AC092569.2, SNX6P1, HMGB3P31, TARDBPP1, RP11-444B24.2, RP11-310N16.1, RPS8P6, RP11-343B5.1, GS1-393G12.13, AC009502.1, VPS35P1, AC005795.1, RPL21P66, RP1-3E10.2, COX17, IGHVII-30-43, RP11-339B9.1,
RP11-566K19.12, PSMC1P8, NUCLEOLINP2, CTD-2122P11.1, RP11-777B9.4, RP11-804H8.5, WBP11P1, RP11-331G2.6, RPL36A-HNRNPH2, FRG2, RP3-406A7.3, OPHN1, AC073065.3, ENSAP1, CYCSP1, RP13-93L13.2, RPL34, IGBP1P5, RP11-229A12.2, UBXN11, AC012454.4, AL354828.1, UBE2NL, RP11-389O22.4, DNAJC17,
B3GNT6, RP11-574M7.2, EAF2, CTD-2290C23.2, RP11-52I18.1, ACTBP2, AC016712.2, RP11-392C20.1, MICOS10-NBL1, BNIP3P37, APOOL, RP11-54D18.2, RPS6P20, COX5BP1, RPL21P132, HMGB1P21, IAPP, RP11-473P24.2, RP1-146I3.1, RPS7P15, BOLA2, CTD-2186M15.1, CMB9-22P13.1, TMBIM4, RP11-106M7.4,
RP11-51C14.1, RP11-1084J3.1, LRRFIP1P1, GPR85, UBE2D3P1, ZNF90P2, RPL21P42, PA2G4P2, RPL21P107, CTC-479C5.12, SERBP1P3, RP11-558O12.1, SNRPD1, RP11-690D19.1, PMCHL1, RP11-758G22.1, SERBP1P6, RP11-583F2.1, VDAC1P2, RP3-340H11.2, RP11-329A14.2, RSPH9, CTC-539A10.7, RPS3AP35, UBE2Q2P10,
COPS7B, CCDC122, RPS23P4, RPL34P1, CYCSP22, RP11-478H16.1, SETP1, RP11-570G20.1, RP11-486A14.1, RP13-235E23.1, CNOT6LP1, PDCD10, RP1-144F13.4, AF131215.1, NPM1P43, NANOGP10, RP6-204F4.2, CFAP107, RP11-61F5.1, LDHBP1, PRR13P4, RPL31P59, RP11-43P5.1, MOG, RP5-1158E12.2,
RP11-1O7.1, RP13-210D15.1, HSPD1P3, DNAJB5P1, AC007906.1, RPLP0P11, RP11-430C1.2, LRAT, RP11-708L7.7, VDAC3P1, HEPACAM, RPL26P37, ZNF554, RP3-393E18.1, RPL34P34, RP11-429H5.1, RP11-744D14.1, HYPK, FBXW10, COPS5P1, LIPT1, RP4-803A2.1, RHBG, RP11-490K7.1, RPL17P1,
RP11-1042B17.2, HMGB3P7, AC114755.4, RPL3P13, MPLKIP, RP11-77B22.1, CFAP97D1, KCNJ3, AC093142.2, CDHR4, MKRN9P, RPL21, STK33P1, MTHFD2P5, RP11-346I3.2, BFSP2, SAG, RPS27AP3, PTRHD1, ASS1P6, RPL21P43, RP11-170N16.1, FAM110D, RBMX2P3, RPL32P34

Transcription factor: NEUROD1 (neuronal differentiation 1)
